Artery - Tibial Male 70-79
Homo sapiens, Enrichr library GTEx Tissues V8 2023

Set type: genes expressed above or below average in a tissue or tissue sample
Resource: https://gtexportal.org/home/

Up-regulated or higher (100):
- ACAN (aggrecan)
- ACTA2 (actin alpha 2, smooth muscle)
- ACTN4 (actinin alpha 4)
- ADAMTS1 (ADAM metallopeptidase with thrombospondin type 1 motif 1)
- ADARB1 (adenosine deaminase RNA specific B1)
- ADIRF (adipogenesis regulatory factor)
- AEBP1 (AE binding protein 1)
- ARHGAP1 (Rho GTPase activating protein 1)
- ARHGEF10L (Rho guanine nucleotide exchange factor 10 like)
- ARHGEF17 (Rho guanine nucleotide exchange factor 17)
- ARHGEF39 (Rho guanine nucleotide exchange factor 39)
- ATL3 (atlastin GTPase 3)
- AVPR1A (arginine vasopressin receptor 1A)
- BCOR (BCL6 corepressor)
- C11orf96 (chromosome 11 open reading frame 96)
- C1orf54 (chromosome 1 open reading frame 54)
- C1QTNF1 (C1q and TNF related 1)
- CA5B (carbonic anhydrase 5B)
- CCDC3 (coiled-coil domain containing 3)
- CFH (complement factor H)
- CHSY3 (chondroitin sulfate synthase 3)
- CMKLR1 (chemerin chemokine-like receptor 1)
- COL14A1 (collagen type XIV alpha 1 chain)
- COL18A1 (collagen type XVIII alpha 1 chain)
- COMP (cartilage oligomeric matrix protein)
- COXFA4L2 (cytochrome c oxidase hypoxia associated subunit FA4L2)
- CPED1 (cadherin like and PC-esterase domain containing 1)
- CRIP1 (cysteine rich protein 1)
- CRLF1 (cytokine receptor like factor 1)
- CRTAC1 (cartilage acidic protein 1)
- CSPG4 (chondroitin sulfate proteoglycan 4)
- CSRP2 (cysteine and glycine rich protein 2)
- DACT3 (dishevelled binding antagonist of beta catenin 3)
- DSTN (destrin, actin depolymerizing factor)
- ELL2 (elongation factor for RNA polymerase II 2)
- ETV6 (ETS variant transcription factor 6)
- FHL5 (four and a half LIM domains 5)
- FMOD (fibromodulin)
- FOXC1 (forkhead box C1)
- FOXC2 (forkhead box C2)
- FOXL1 (forkhead box L1)
- FRZB (frizzled related protein)
- GPC6 (glypican 6)
- HAPLN3 (hyaluronan and proteoglycan link protein 3)
- HAUS7 (HAUS augmin like complex subunit 7)
- HES4 (hes family bHLH transcription factor 4)
- HEY2 (hes related family bHLH transcription factor with YRPW motif 2)
- HEYL (hes related family bHLH transcription factor with YRPW motif like)
- HTR1B (5-hydroxytryptamine receptor 1B)
- ID2 (inhibitor of DNA binding 2)
- IGFBP7 (insulin like growth factor binding protein 7)
- ITGA5 (integrin subunit alpha 5)
- JAG1 (jagged canonical Notch ligand 1)
- JAK2 (Janus kinase 2)
- KBTBD13 (kelch repeat and BTB domain containing 13)
- KCTD10 (potassium channel tetramerization domain containing 10)
- LDLRAD2 (low density lipoprotein receptor class A domain containing 2)
- MAP7D3 (MAP7 domain containing 3)
- MCAM (melanoma cell adhesion molecule)
- MYH9 (myosin heavy chain 9)
- MYO1D (myosin ID)
- NOTCH3 (notch receptor 3)
- NTF3 (neurotrophin 3)
- NTRK3 (neurotrophic receptor tyrosine kinase 3)
- OR51C1 (olfactory receptor family 51 subfamily C member 1)
- P2RX1 (purinergic receptor P2X 1)
- PCDHB16 (protocadherin beta 16)
- PDGFA (platelet derived growth factor subunit A)
- PDGFRB (platelet derived growth factor receptor beta)
- PGF (placental growth factor)
- PLEKHG3 (pleckstrin homology and RhoGEF domain containing G3)
- PLS3 (plastin 3)
- PPP1R3C (protein phosphatase 1 regulatory subunit 3C)
- PRDM16 (PR/SET domain 16)
- PRELP (proline and arginine rich end leucine rich repeat protein)
- PRSS23 (serine protease 23)
- RASL12 (RAS like family 12)
- RERGL (RERG like)
- RHBDF1 (rhomboid 5 homolog 1)
- RHOB (ras homolog family member B)
- RNF180 (ring finger protein 180)
- SCARF2 (scavenger receptor class F member 2)
- SDK1 (sidekick cell adhesion molecule 1)
- SFRP2 (secreted frizzled related protein 2)
- SH3RF3 (SH3 domain containing ring finger 3)
- SIVA1 (SIVA1 apoptosis inducing factor)
- SMAD7 (SMAD family member 7)
- SMIM10 (small integral membrane protein 10)
- SOST (sclerostin)
- SPEG (striated muscle enriched protein kinase)
- SULF1 (sulfatase 1)
- TASP1 (taspase 1)
- TBX18 (T-box transcription factor 18)
- TBX2 (T-box transcription factor 2)
- TINAGL1 (tubulointerstitial nephritis antigen like 1)
- TNC (tenascin C)
- TRABD2B (TraB domain containing 2B)
- WTIP (WT1 interacting protein)
- ZFHX3 (zinc finger homeobox 3)
- ZNF395 (zinc finger protein 395)
